microRNA set: epoxygenase P450 pathway (GO:0019373)
Species: Rattus norvegicus
Database: miEAA, GO Annotations indirect mature

microRNAs (4):
rno-miR-126a-3p, rno-miR-126a-5p, rno-miR-132-3p, rno-miR-212-3p
